Organism: Homo sapiens
Source: Harmonizome dataset CCLE Cell Line Proteomics
Set type: cell line
Association: gene-cell line associations by differential expression of genes across cell lines
Measurement: protein expression by mass spectrometry

Genes (330):
FBXO2, AS3MT, PIGN, ANPEP, NTM, DDHD1, LHPP, H2AC21, LYSMD3, NBR1, METTL26, SYT1, RNASET2, SRF, DNAJA4, DHRS3, RTN2, AP1G2, TMCC3, NECTIN1, TIMCC, ZBTB7B, PIAS3, ME3, SNCG,
RMI2, CDKN2A, PKP4, CDYL, EXOC3L4, NCBP1, BASP1, HTATIP2, SH3BP2, SERPINB9, C10orf88, ANXA3, FOXO1, CORO1A, FILIP1L, NAT1, HELZ2, PIP5K1A, RIPK4, MISO1, MYEF2, ARMCX3, RPS6KA4, NAXE, BCL11B,
ADH5, CTNND1, IFT54, CENPV, RECQL4, CHD3, TAF9, ASH1L, S100A13, PLTP, SLC9A1, SLC27A2, MAVS, SAP30, SRSF3, S100A16, MRPL58, TEFM, SMARCC2, HSD17B8, PTPRB, ZDBF2, CNPY4, NACA, DR1,
TMEM259, KLF12, PROSER2, ESRP1, WDR89, FRMD8, ZMAT2, RPL9, MARS1, PEX14, PFKM, UBE2D2, BRI3, MERTK, KIF1A, CTDSPL, CDKL5, RASAL3, NBAS, SRRM2, SLC35C1, AKAP6, PPP1R15B, TRIR, ATP13A1,
TNRC6B, PCYT1B, MCM3, HPDL, EIF2S3, KLHL36, FAM221A, MRPL48, PIGH, CNOT1, SAP30L, AKT1, PGRMC2, EPPK1, FLNB, TBC1D22B, NDUFS2, DCTN1, RNF138, EYA3, ZNHIT2, CRYM, DHX32, SUCLG2, FDX1,
SLC25A4, KMT2A, SLC7A6, PRR12, TROAP, BCL2L2, THAP11, PPAN, CPE, DCTN5, RNF170, MCU, RAC2, RSF1, PNN, MCTP2, PITPNA, CDH6, PRKCG, ATXN7L3B, CASP4, TNFRSF21, F13A1, ZC3H11A, JAG1,
POF1B, URM1, SPDL1, CLIC2, PLEKHA2, HMGN3, NECAP1, VAV1, SPOP, SNX6, MIS18BP1, TSLIG2, STEAP4, PRG2, PAK6, KCNAB2, SUMF2, WDR20, MRPL41, CYLD, MRM3, HSD17B12, MRPS34, PCLAF, PNMA5,
PHC3, XPC, IKBIP, PES1, SPAG1, TXN, KSR1, TGM5, PRKAR1B, PKP2, CASP7, VPS26B, KDM4A, PPP2R1A, ADCY5, NDUFA9, DYNC1I2, ESRRA, LPIN3, SLC61A1, MPHOSPH8, TADA3, DNAJC19, TUBB4B, WIZ,
SMARCA4, ANAPC10, SACK1H, AP1AR, KXD1, CNTRL, FBLN1, ZYX, CDV3, EXOSC3, MAP4K4, EDC4, MTHFD1L, OGFOD2, APOB, PRPF39, CLUH, MTG1, ZNF48, VDAC3, RHOF, BIN1, NCAPD3, CD55, CENPM,
ETV6, PEX7, ZBTB17, CAPZA1, YIPF3, MRPS31, CYB5B, RPS18, CERS2, ARHGEF1, GNAI1, FLOT1, RAB3B, DERL1, JTB, CHTF18, MAP1LC3B2, PCTP, HMGXB3, GMEB2, PPA2, SCRIB, MLF2, NHERF2, HEXIM2,
MCEE, DVL3, CAMSAP2, SDHAF4, MRPL13, KGD4, STAT3, CLINT1, ALDH5A1, ZBTB2, TOMM34, PPP2R5D, HELZ, STX8, RAB1B, PSMA3, RAMAC, MTA2, DBT, TENT2, BCKDHB, SLC37A2, EEIG2, RDH13, PHF20L1,
RNASEH2A, NFYB, TOR2A, RAB6C, TRIM65, TERF1, BIRC5, ODF1, HEXIM1, LRP4, SLC6A9, PPM1A, AMPD3, SPAG7, CEL, RPS24, TMEM102, RIOX2, CDC27, KRT19, EPHA5, PPTC7, PELO, ALKBH4, MAP4,
DYSF, DDX19A, EHMT2, RABGEF1, SUN2, HAUS7, RMDN2, NXT2, TSPAN3, NUDT6, MYO18A, RCHY1, LSS, FAM241A, TRAF3IP2, UBE2E1, CIZ1, DUSP4, SNX17, EIF4H, PGAM5, CBLB, NSUN5, GPS1, HDIP1,
PUF60, SEPTIN6, MCUB, DCAF13, FAAH

Gene list: WM88_SKIN
Melanoma cell line (Cancer Cell Line Encyclopedia)
Link: https://depmap.org/portal/cell_line/WM88_SKIN
